Organism: Sus scrofa
Source: Gene Ontology annotations
Aspect: molecular function
Evidence codes: IEA electronic annotation

Genes annotated directly (1):
- ABCB6 (ATP binding cassette subfamily B member 6): enables, IEA

Further genes annotated to more specific terms (166):
A0A286ZQC2, A0A286ZQJ2, A0A287BS91, A0A4X1TZ73, A0A5G2QCB1, A0A8W4FDZ8, A0A8W4FGL8, A0A8W4FH73, A0A8W4FHR4, A0A8W4FII9, A0A8W4FKI0, A0A8W4FNI8, ADGB, AMBP, CAT, CBLIF, CBS, CD320, COX1, CYB561D2, CYB5A, CYB5B, CYB5D2, CYB5R4, CYBA,
CYBB, CYC1, CYCS, CYGB, CYP11A1, CYP11B1, CYP11B2, CYP17A1, CYP19A1, CYP19A2, CYP1A1, CYP1A2, CYP1B1, CYP20A1, CYP21A1, CYP24A1, CYP26A1, CYP26B1, CYP26C1, CYP27A1, CYP2A19, CYP2B6B, CYP2C293, CYP2C297, CYP2C301,
CYP2C33, CYP2C42, CYP2C49, CYP2D6, CYP2E1, CYP2F1, CYP2G2, CYP2J33, CYP2J34, CYP2J35, CYP2J93, CYP2R1, CYP2S1, CYP2U1, CYP2W1, CYP39A1, CYP3A22, CYP3A227, CYP3A29, CYP46A1, CYP4A21, CYP4A23, CYP4A24, CYP4A90, CYP4B1,
CYP4F22, CYP4F3, CYP4F55, CYP4V2, CYP4X1, CYP51A1, CYP7A1, CYP7B1, CYP8B1, DGCR8, DUOX1, DUOX2, EIF2AK1, EPX, F1RHI4, F1RII5, F1S3X0, FLVCR1, FLVCR2, GUCY1A1, GUCY1A2, GUCY1B1, HBA, HBB, HBE1,
HBM, HBQ1, HBZ, HEBP1, HEBP2, HMOX1, HMOX2, HRG, I3LCB9, IDO1, IDO2, JAK2, KCNH7, LOC100519295, LOC100522842, LOC100621347, LOC100625149, LOC100627093, LOC100739101, LOC100739741, LOC102167481, LOC110255237, LOC110255311, LOC110259328, LOC110259329,
LOC110259958, LOC110261221, LOC403333, LPO, MB, METTL1, MMAB, MMUT, MPO, MTR, NGB, NOS1, NOS2, NOS3, NOX3, NOX4, NR1D1, P02009, P04246, PGRMC1, PGRMC2, PTGIS, PTGS1, PTGS2, PXDN,
RSAD1, SDHC, SDHD, SLC48A1, SRC, STC2, STEAP1, STEAP4, SUOX, TBXAS1, TCN1, TCN2, TDO2, THAP4, TPO, UPK3BL2

GO term: tetrapyrrole binding
Binding to a tetrapyrrole, a compound containing four pyrrole nuclei variously substituted and linked to each other through carbons at the alpha position.
Identifier: GO:0046906
Parent terms: is a binding
Child terms with annotated genes: heme binding (160); cobalamin binding (7)
